Structure: ABprapapa
Species: Caenorhabditis elegans
Database: WormBase anatomy annotations
Description: embryonic cell
Identifier: WBbt:0006510
Parent terms: is a embryonic cell

Genes expressed here (5):
- egl-18 (Putative transcription factor egl-18): WBPaper00004833
- elt-6 (Transcription factor elt-6): WBPaper00004833
- hcp-3 (Histone H3-like centromeric protein hcp-3): uncertain, WBPaper00005281
- hlh-2 (Helix-loop-helix protein hlh-2): WBPaper00002826
- ten-1 (EGF-like domain-containing protein;Teneurin-1;Tox-GHH domain-containing protein): WBPaper00025239

Genes expressed here: WBPaper00040986 (32):
pbrm-1, nhr-171, hmg-1.2, lin-26, saeg-2, eef-1A.1, nob-1, ceh-43, dhhc-10, cnd-1, sma-9, die-1, mir-57, nfyb-1, dsl-1, sup-37, swsn-7, ceh-21, elt-1, lin-1, C25D7.10, fkh-4, ceh-16, ceh-41, T22C8.3,
rbm-26, R144.3, moe-3, cdc-5L, dpl-1, egl-27, nhr-25
